Disease: Factor XIII, B Subunit, Deficiency Of
Species: Homo sapiens
Database: Rat Genome Database disease ontology annotations
Identifier: DOID:9008281
Parent terms: is a factor XIII deficiency
Evidence codes: EXP inferred from experiment; IAGP association of genotype and phenotype

Genes annotated directly (1):
- F13B (coagulation factor XIII B chain): EXP from CTD; IAGP from ClinVar; IAGP from OMIM; 4 more
